Pathway Commons Protein-Protein Interactions
Organism: Homo sapiens
Source: Harmonizome
Protein-protein interactions from low-throughput or high-throughput studies aggregated by Pathway Commons from the following databases: Reactome, NCI Pathways, PhosphoSite, HumanCyc, HPRD, PANTHER, DIP, BioGRID, IntAct, BIND, Transfac, MiRTarBase, Drugbank, Recon X, Comparative Toxicogenomics Database, and KEGG

CUBN, LRP1, LRP4 (PID1; phosphotyrosine interaction domain containing 1.  (NCBI Entrez Gene Database, 55022))
ELAVL1, HNF1A, HNF4A, NRF1, UBC (COQ10B; coenzyme Q10 homolog B (S. cerevisiae).  (NCBI Entrez Gene Database, 80219))
PUF60, SH3GL3, SRSF5, ST13 (CD101; CD101 molecule.  (NCBI Entrez Gene Database, 9398))
ELAVL1, UBC (DCAKD; dephospho-CoA kinase domain containing.  (NCBI Entrez Gene Database, 79877))
ABCA1, CRKL, GK, RBL1, RCHY1 (AOX1; aldehyde oxidase 1. Aldehyde oxidase produces hydrogen peroxide and, under certain conditions, can catalyze the formation of superoxide. Aldehyde oxidase is a candidate gene for amyotrophic lateral sclerosis. [provided by RefSeq, Jul 2008] (NCBI Entrez Gene Database, 316))
HDAC5 (SLC2A4RG; SLC2A4 regulator. The protein encoded by this gene is a nuclear transcription factor involved in the activation of the solute carrier family 2 member 4 gene. The encoded protein interacts with another transcription factor, myocyte enhancer factor 2, to activate transcription of this gene. [provided by RefSeq, Jul 2008] (NCBI Entrez Gene Database, 56731))
ELAVL1 (DNAJC15; DnaJ (Hsp40) homolog, subfamily C, member 15.  (NCBI Entrez Gene Database, 29103))
BLNK, UBC (CLEC17A; C-type lectin domain family 17, member A.  (NCBI Entrez Gene Database, 388512))
APP, COPS6, LRRK2, NEDD4L, POLA2 (STK40; serine/threonine kinase 40.  (NCBI Entrez Gene Database, 83931))
RARA, UBC (IRX4; iroquois homeobox 4.  (NCBI Entrez Gene Database, 50805))
CDC37, NRF1, PPP1CC, UBC (ZNF667; zinc finger protein 667.  (NCBI Entrez Gene Database, 63934))
GIMAP2, UBC (GIMAP7; GTPase, IMAP family member 7. This gene encodes a protein belonging to the GTP-binding superfamily and to the immuno-associated nucleotide (IAN) subfamily of nucleotide-binding proteins. In humans, the IAN subfamily genes are located in a cluster at 7q36.1. [provided by RefSeq, Jul 2008] (NCBI Entrez Gene Database, 168537))
CDC37, HSP90AA1, HSP90AB1, TNF, UBC (PDIK1L; PDLIM1 interacting kinase 1 like.  (NCBI Entrez Gene Database, 149420))
UBC (PARPBP; PARP1 binding protein.  (NCBI Entrez Gene Database, 55010))
CASP9, EP300, NR1H3, UBC, UBE2DNL (MSTO1; misato 1, mitochondrial distribution and morphology regulator.  (NCBI Entrez Gene Database, 55154))
UBC, UBQLN4, VCP (CCDC134; coiled-coil domain containing 134.  (NCBI Entrez Gene Database, 79879))
NRF1, SCAF4, SCYL1, UBC (SPTY2D1; SPT2, Suppressor of Ty, domain containing 1 (S. cerevisiae).  (NCBI Entrez Gene Database, 144108))
DLG4, GRIN1, GRIN2A (GRIN3B; glutamate receptor, ionotropic, N-methyl-D-aspartate 3B.  (NCBI Entrez Gene Database, 116444))
NRF1, UBC (GEN1; GEN1 Holliday junction 5' flap endonuclease.  (NCBI Entrez Gene Database, 348654))
ING1, SERPINA3 (CTRL; chymotrypsin-like.  (NCBI Entrez Gene Database, 1506))
KDM1A, NECAB2, NUP62 (CCDC121; coiled-coil domain containing 121.  (NCBI Entrez Gene Database, 79635))
UBC (SLC22A23; solute carrier family 22, member 23. SLC22A23 belongs to a large family of transmembrane proteins that function as uniporters, symporters, and antiporters to transport organic ions across cell membranes (Jacobsson et al., 2007 [PubMed 17714910]).[supplied by OMIM, Mar 2008] (NCBI Entrez Gene Database, 63027))
HNF4A (SEMA6C; sema domain, transmembrane domain (TM), and cytoplasmic domain, (semaphorin) 6C. This gene encodes a member of the semaphorin family. Semaphorins represent important molecular signals controlling multiple aspects of the cellular response that follows CNS injury, and thus may play an important role in neural regeneration. [provided by RefSeq, May 2010] (NCBI Entrez Gene Database, 10500))
CTTN, H4C6, TP53BP1 (CRB2; crumbs family member 2.  (NCBI Entrez Gene Database, 286204))
APP (ZNF75A; zinc finger protein 75a.  (NCBI Entrez Gene Database, 7627))
RACGAP1, UBC (SLC16A10; solute carrier family 16 (aromatic amino acid transporter), member 10. SLC16A10 is a member of a family of plasma membrane amino acid transporters that mediate the Na(+)-independent transport of aromatic amino acids across the plasma membrane.[supplied by OMIM, Apr 2004] (NCBI Entrez Gene Database, 117247))
DSP (OVCA2; ovarian tumor suppressor candidate 2.  (NCBI Entrez Gene Database, 124641))
C1orf94, EWSR1, LENG8, PDCD6, UBC, UBE2I (MAPK1IP1L; mitogen-activated protein kinase 1 interacting protein 1-like.  (NCBI Entrez Gene Database, 93487))
UBC (FCRLB; Fc receptor-like B. FCRL2 belongs to the Fc receptor family. Fc receptors are involved in phagocytosis, antibody-dependent cell cytotoxicity, immediate hypersensitivity, and transcytosis of immunoglobulins via their ability to bind immunoglobulin (Ig) constant regions (Chikaev et al., 2005 [PubMed 15676285]).[supplied by OMIM, Mar 2008] (NCBI Entrez Gene Database, 127943))
CCL5, RPSA (SLC2A5; solute carrier family 2 (facilitated glucose/fructose transporter), member 5.  (NCBI Entrez Gene Database, 6518))
